CBR1
Homo sapiens, miEAA, NPInter mature

microRNAs (51):
hsa-miR-326, hsa-miR-30c-2-3p, hsa-miR-3193, hsa-miR-3194-5p, hsa-miR-637, hsa-miR-93-3p, hsa-miR-1200, hsa-miR-639, hsa-miR-761, hsa-miR-1229-3p, hsa-miR-197-3p, hsa-miR-433-3p, hsa-miR-223-3p, hsa-miR-4260, hsa-miR-3130-3p, hsa-miR-1178-3p, hsa-miR-593-3p, hsa-miR-1322, hsa-miR-1224-3p, hsa-miR-183-3p, hsa-miR-3153, hsa-miR-502-3p, hsa-miR-3187-3p, hsa-miR-942-5p, hsa-miR-330-3p,
hsa-miR-130b-3p, hsa-miR-4292, hsa-miR-146a-3p, hsa-miR-186-3p, hsa-miR-4290, hsa-miR-323b-3p, hsa-miR-612, hsa-miR-7-1-3p, hsa-miR-544b, hsa-miR-1184, hsa-miR-4277, hsa-miR-1285-3p, hsa-miR-224-3p, hsa-miR-3146, hsa-miR-767-3p, hsa-miR-214-3p, hsa-miR-3144-3p, hsa-miR-4256, hsa-miR-3173-3p, hsa-miR-574-3p, hsa-miR-1248, hsa-miR-500a-3p, hsa-miR-7-2-3p, hsa-miR-30c-1-3p, hsa-miR-4270,
hsa-miR-760
